# purine nucleoside transmembrane transporter activity

Organism: Escherichia coli K-12
Source: Gene Ontology annotations
Aspect: molecular function
Evidence codes: IEA electronic annotation; IMP mutant phenotype

Enables the transfer of a purine nucleoside, a purine base covalently bonded to a ribose or deoxyribose sugar, from one side of a membrane to the other.

Genes annotated directly (2):
- nepI (purine ribonucleoside exporter): enables, IMP PMID:16040204; IEA
- punC (purine nucleoside transporter PunC): enables, IMP PMID:34413462

Further genes annotated to more specific terms (1):
- xapB (xanthosine:H(+) symporter XapB)

Identifier: GO:0015211
Parent terms: is a nucleoside transmembrane transporter activity
Child terms with annotated genes: xanthosine transmembrane transporter activity (1)
